GO term: succinate transport
Species: Candida albicans SC5314
Database: Gene Ontology annotations
Description: The directed movement of succinate, the dianion of ethane dicarboxylic acid, into, out of or within a cell, or between cells, by means of some agent such as a transporter or pore.
Identifier: GO:0015744
Parent terms: is a C4-dicarboxylate transport
Child terms with annotated genes: succinate transmembrane transport (1)
Aspect: biological process
Evidence codes: IBA biological aspect of ancestor

Genes annotated directly (1):
- SFC1 (Sfc1p): involved in, IBA

Further genes annotated to more specific terms (1):
CAALFM_C603390WA
